Gene set: pharyngeal arch 1
Species: Danio rerio
Database: FishEnrichr library Phenotype GeneRIF Predicted zscore
Set type: genes predicted for the term from their co-expression with genes already linked to it

Genes (82):
- nog1 (noggin 1)
- fgfr1a (fibroblast growth factor receptor 1a)
- prtgb (protogenin homolog b (Gallus gallus))
- lama5 (laminin subunit alpha 5)
- gli2a (GLI family zinc finger 2a)
- cdh2 (cadherin 2, type 1, N-cadherin (neuronal))
- smarcc1a (SWI/SNF related BAF chromatin remodeling complex subunit C1a)
- wls (Wnt ligand secretion mediator)
- ajuba (ajuba LIM protein)
- fgf3 (fibroblast growth factor 3)
- frem2a (FRAS1 related extracellular matrix 2a)
- gsc (goosecoid)
- pcdh18b (protocadherin 18b)
- hoxd4a (homeobox D4a)
- crabp2b (cellular retinoic acid binding protein 2, b)
- ptch2 (patched 2)
- boc (BOC cell adhesion associated, oncogene regulated)
- lft1 (lefty1)
- ephb4a (eph receptor B4a)
- wnt5b (wingless-type MMTV integration site family, member 5b)
- fzd7a (frizzled class receptor 7a)
- greb1 (growth regulating estrogen receptor binding 1)
- akap12b (A-kinase anchoring protein 12b)
- notch3 (notch receptor 3)
- smarca4a (SWI/SNF related BAF chromatin remodeling complex subunit ATPase 4a)
- hdac1 (histone deacetylase 1)
- arf1 (ARF GTPase 1)
- vangl2 (VANGL planar cell polarity protein 2)
- sulf1 (sulfatase 1)
- dag1 (dystroglycan 1)
- sec31a (SEC31 homolog A, COPII coat complex component)
- plod1a (procollagen-lysine, 2-oxoglutarate 5-dioxygenase 1a)
- and1 (actinodin1)
- hmcn2 (hemicentin 2)
- gata5 (GATA binding protein 5)
- cemip2 (cell migration inducing hyaluronidase 2)
- amotl2a (angiomotin like 2a)
- yap1 (Yes1 associated transcriptional regulator)
- ssrp1a (structure specific recognition protein 1a)
- dla (deltaA)
- and2 (actinodin2)
- fzd7b (frizzled class receptor 7b)
- fbn3 (fibrillin 3)
- smo (smoothened, frizzled class receptor)
- col4a5 (collagen type IV alpha 5 chain)
- igf2bp1 (insulin like growth factor 2 mRNA binding protein 1)
- cdon (cell adhesion associated, oncogene regulated)
- ror2 (receptor tyrosine kinase-like orphan receptor 2)
- dvl2 (dishevelled segment polarity protein 2)
- ephb4b (eph receptor B4b)
- efnb2b (ephrin B2b)
- gata6 (GATA binding protein 6)
- gli2b (GLI family zinc finger 2b)
- cdkn1ca (cyclin dependent kinase inhibitor 1Ca)
- hapln1a (hyaluronan and proteoglycan link protein 1a)
- chd7 (chromodomain helicase DNA binding protein 7)
- alcamb (activated leukocyte cell adhesion molecule b)
- fgfr2 (fibroblast growth factor receptor 2)
- col1a1a (collagen, type I, alpha 1a)
- dld (deltaD)
- frem1b (Fras1 related extracellular matrix 1b)
- sae1 (SUMO1 activating enzyme subunit 1)
- unc45b (unc-45 myosin chaperone B)
- col4a6 (collagen, type IV, alpha 6)
- nkx2.7 (NK2 transcription factor related 7)
- lamb1a (laminin subunit beta 1a)
- col18a1a (collagen type XVIII alpha 1 chain a)
- gpc4 (glypican 4)
- pard6gb (par-6 family cell polarity regulator gamma b)
- rock2a (rho-associated, coiled-coil containing protein kinase 2a)
- lama1 (laminin subunit alpha 1)
- lfng (LFNG O-fucosylpeptide 3-beta-N-acetylglucosaminyltransferase)
- frem3 (Fras1 related extracellular matrix 3)
- bms1 (BMS1 ribosome biogenesis factor)
- nucleolin (nucleolin multifunctional protein)
- hes1 (hes family bHLH transcription factor 1)
- snai1a (snail family zinc finger 1a)
- her8a (hairy-related 8a)
- foxc1a (forkhead box C1a)
- jam3b (junctional adhesion molecule 3b)
- gli1 (GLI family zinc finger 1)
- meis3 (myeloid ecotropic viral integration site 3)
